365 min post first-cleavage Ce
Caenorhabditis elegans, WormBase development annotations

The time period encompassing the 365th minute post first cleavage at 20 Centigrade with respect to Sulston's lineage tree.

Identifier: WBls:0000476
Parent terms: is a occurrent; is a C. elegans life stage occurring during bean embryo; part of bean embryo Ce

Genes expressed at this stage: WBPaper00040986 (56):
rbm-26, nhr-49, sup-37, swsn-7, cep-1, ceh-16, saeg-2, sdz-28, ttx-3, ceh-21, myrf-2, dsl-1, fkh-4, elt-1, nhr-23, C50F7.5, egl-27, F21D5.9, mab-5, nfyb-1, alr-1, unc-130, gadr-1, ceh-6, zip-8,
ama-1, C25D7.10, nhr-69, dhhc-10, pha-4, madf-10, lsy-27, elt-6, eor-1, nhr-68, cnd-1, egl-5, lin-26, glp-1, tps-2, ceh-43, tbx-8, lin-39, mnm-2, R144.3, rad-54.L2, die-1, ceh-41, ges-1, nhr-171,
pal-1, nhr-25, cdc-5L, moe-3, attf-4, pgp-3
